# negative regulation of neutrophil activation (GO:1902564)

Organism: Mus musculus
Source: miEAA, GO Annotations indirect mature

microRNAs (34):
mmu-miR-105 mmu-miR-1194 mmu-miR-129-1-3p mmu-miR-129-2-3p mmu-miR-150-5p mmu-miR-1896 mmu-miR-24-3p mmu-miR-291a-3p mmu-miR-291a-5p mmu-miR-291b-5p mmu-miR-294-3p mmu-miR-295-3p mmu-miR-302a-3p mmu-miR-302b-3p mmu-miR-302d-3p mmu-miR-3064-5p mmu-miR-3085-3p mmu-miR-3087-3p mmu-miR-30a-5p mmu-miR-30b-5p mmu-miR-30c-5p mmu-miR-30d-5p mmu-miR-30e-5p mmu-miR-3106-5p mmu-miR-3110-5p
mmu-miR-3470b mmu-miR-3471 mmu-miR-384-5p mmu-miR-5101 mmu-miR-5125 mmu-miR-5127 mmu-miR-546 mmu-miR-653-5p mmu-miR-713
